Organism: Mus musculus
Source: miEAA, GO Annotations indirect mature

microRNAs (11):
mmu-miR-10a-5p, mmu-miR-10b-5p, mmu-miR-139-5p, mmu-miR-149-5p, mmu-miR-15a-5p, mmu-miR-24-3p, mmu-miR-324-3p, mmu-miR-339-5p, mmu-miR-5135, mmu-miR-680, mmu-miR-706

microRNA set: tight junction organization (GO:0120193)
